neoplasm of the genitourinary tract
Homo sapiens, Harmonizome dataset HPO Gene-Disease Associations

A tumor (abnormal growth of tissue) of the genitourinary system. (Human Phenotype Ontology, HP_0007379)

Link: http://compbio.charite.de/hpoweb/showterm?id=HP:0007379
Set type: phenotype
Association: gene-phenotype associations by mapping disease genes to disease phenotypes
Measurement: association by data aggregation

Genes (104):
AAGAB, AKT1, APC, AR, ATP7A, AXIN2, BAX, BMPER, BMPR1A, BRCA1, BRCA2, BUB1, BUB1B, BUB3, CDC73, CDH1, CDKN1B, CDKN1C, CEP57, COL14A1, CTNNB1, DCC, DHH, DIS3L2, EP300,
EPCAM, EWSR1, FERMT1, FGFR2, FGFR3, FH, FLCN, FN1, GATA4, GNAS, GPC3, GPC4, H19, HDAC4, HMGA2, HNF1A, HRAS, IDH1, IDH2, IGF2, KCNQ1OT1, KIT, KLLN, KRAS, LRRFIP2,
MAP3K1, MCC, MET, MLH1, MLH3, MNX1, MSH2, MSH6, NFIX, NOD2, NR0B1, NR5A1, NRAS, NSD1, OGG1, PALB2, PDGFRL, PIK3CA, PMS1, PMS2, POU6F2, PRCC, PRKAR1A, PRKN, PTCH1,
PTCH2, PTEN, PTH1R, PTPN12, PTPRJ, RAD54B, RB1, RNF139, SDHB, SDHC, SDHD, SETBP1, SLC49A4, SRY, STK11, STS, SUFU, TFE3, TGFBR2, TP53, TRIM37, TSC1, TSC2, VAMP7, VHL,
WNT10A, WRN, WT1, WWOX
